# trabecula

Organism: Homo sapiens
Source: Harmonizome dataset TISSUES Text-mining Tissue Protein Expression Evidence Scores
Set type: tissue
Association: protein-tissue associations from automated text-mining of biomedical literature
Measurement: association by text-mining

In anatomical nomenclature, a supporting or anchoring strand of connective tissue, such as one extending from a capsule into the substance of the enclosed organ. (BRENDA Tissue and Enzyme Source Ontology, BTO_0002501)

Genes (38):
- CD8B2 (CD8B family member 2)
- MUL1 (mitochondrial E3 ubiquitin protein ligase 1)
- TNXB (tenascin XB)
- BGLAP (bone gamma-carboxyglutamate protein)
- TNXA (tenascin XA (pseudogene))
- ALPG (alkaline phosphatase, germ cell)
- ALPL (alkaline phosphatase, biomineralization associated)
- ALPP (alkaline phosphatase, placental)
- CILP (cartilage intermediate layer protein)
- CEBPZ (CCAAT enhancer binding protein zeta)
- ACP3 (acid phosphatase 3)
- TRPC4AP (transient receptor potential cation channel subfamily C member 4 associated protein)
- BMP2 (bone morphogenetic protein 2)
- CHAD (chondroadherin)
- DLX5 (distal-less homeobox 5)
- ATG4C (autophagy related 4C cysteine peptidase)
- ST13 (ST13 Hsp70 interacting protein)
- PTH (parathyroid hormone)
- FHL1 (four and a half LIM domains 1)
- IL24 (interleukin 24)
- MATN1 (matrilin 1)
- CALCA (calcitonin related polypeptide alpha)
- BOC (BOC cell adhesion associated, oncogene regulated)
- GCNT2 (glucosaminyl (N-acetyl) transferase 2 (I blood group))
- TNFRSF11B (TNF receptor superfamily member 11b)
- FEN1 (flap structure-specific endonuclease 1)
- AGAP2 (ArfGAP with GTPase domain, ankyrin repeat and PH domain 2)
- KRT19 (keratin 19)
- TXNL4B (thioredoxin like 4B)
- PRSS21 (serine protease 21)
- FGF2 (fibroblast growth factor 2)
- TNC (tenascin C)
- GPC3 (glypican 3)
- MPIG6B (megakaryocyte and platelet inhibitory receptor G6b)
- DNAH8 (dynein axonemal heavy chain 8)
- COL2A1 (collagen type II alpha 1 chain)
- PGRMC1 (progesterone receptor membrane component 1)
- F12 (coagulation factor XII)
